Pathway: congenital bile acid synthesis defect pathway
Species: Homo sapiens
Database: Rat Genome Database Pathway Ontology annotations
Description: Autosomal recessive disorders resulting from alterations in bile acid synthesis due to defects in one or several enzymes. Type 1 is due to mutations in the HSD3B7 gene, type 2 is due to mutations in the AKR1D1 gene, type 3 is due to mutations in the CYP7B1 gene.
Identifier: PW:0002481
Parent terms: is a inborn error of steroid metabolism pathway; is a cholestasis pathway
Evidence codes: EXP inferred from experiment

Genes annotated directly: EXP from SMPDB (17):
ACOX2 AKR1C4 AKR1D1 AMACR BAAT CH25H CYP27A1 CYP39A1 CYP46A1 CYP7A1 CYP7B1 CYP8B1 HSD17B4 HSD3B7 LIPA SCP2 SLC27A5
